Mesenchymal cell, Epithelium, Nasopharyngeal Cancer
Homo sapiens, CellMarker 2.0

Cell Ontology: CL:0008019
Papers: CircARHGAP12 promotes nasopharyngeal carcinoma migration and invasion via ezrin-mediated cytoskeletal remodeling. Cancer letters 2020 (PMID 32931883)
Tissue: Epithelium
Condition: Nasopharyngeal Cancer

Marker genes (7):
- CDH2 (cadherin 2): experiment (PMID 32931883)
- CLDN7 (claudin 7): reported as claudin-1; experiment (PMID 32931883)
- SNAI1 (snail family transcriptional repressor 1): experiment (PMID 32931883)
- SNAI2 (snail family transcriptional repressor 2): experiment (PMID 32931883)
- ZEB1 (zinc finger E-box binding homeobox 1): experiment (PMID 32931883)
- ZEB2 (zinc finger E-box binding homeobox 2): experiment (PMID 32931883)
- β-catenin: experiment (PMID 32931883)
